Organism: Homo sapiens
Source: Harmonizome dataset GeneRIF Biological Term Annotations
Set type: biological term
Association: gene-biological term associations from literature-supported statements describing functions of genes
Measurement: association by literature curation

Genes (548):
ABCA1, ABCA3, ABCA4, ABCA7, ABCB1, ABCC8, ABCG2, ABL1, ABO, ACADS, ACAN, ACE, ACE2, ACTN4, ADAM10, ADAM17, ADCY5, ADGRV1, ADIPOQ, ADIPOR2, ADM, ADRA2B, ADRB2, AGER, AGXT,
AHR, AICDA, AKR1C3, AKT1, ALAS1, ANO1, ANXA5, APC, APOA2, APOA5, APOBEC3G, APOE, APP, AR, ARHGAP45, ARMS2, ARRB1, ARRB2, ARVCF, ASGR1, ASGR2, ASIC1, ATG16L1, ATM, AVPR2,
AZIN1, BACE1, BBC3, BBS4, BCHE, BCL11A, BCL2, BCL2A1, BCR, BDNF, BICC1, BIRC5, BMPR1A, BPIFB1, BRAF, BRCA1, BRCA2, BTLA, C19orf48P, C2, C3, C4A, CACNA1A, CALHM1, CAMK2A,
CAMK2B, CAMK2D, CAMK2G, CAPN10, CAPN2, CAPNS1, CARD8, CASC15, CASP8, CASR, CBX4, CBX8, CC2D2A, CCL2, CD209, CD226, CD274, CD28, CD33, CD4, CD40LG, CD86, CD8A, CDC25B, CDC73,
CDH2, CDKN1A, CENPO, CETN2, CETP, CFB, CFH, CGB3, CHAT, CHEK2, CHRM2, CHRNA3, CHUK, CIC, CILP2, CLCN1, CLOCK, CLU, CMKLR1, CNR1, CNR2, CNTLN, COL17A1, COL27A1, COMT,
CPT1A, CREB1, CREM, CRHR1, CRISP3, CRYGB, CRYGC, CRYGD, CSF1R, CSF2RB, CTLA4, CUL5, CXCL8, CYP17A1, CYP19A1, CYP1A1, CYP1A2, CYP1B1, CYP26B1, CYP27B1, CYP2C8, CYP2C9, CYP2E1, CYP2J2, CYP3A4,
CYP46A1, CYP7B1, DBI, DCAF4, DCTN1, DDIT3, DDX39B, DDX3Y, DGKQ, DHCR24, DHFR, DIO3, DISC1, DMD, DNASE1L1, DPP7, DRD1, DRD2, DRD4, DSG2, DSP, DTNBP1, EDNRA, EDNRB, EGF,
EGFR, EIF5A2, ELAC2, ELOVL5, EPB41, EPHX1, ERBB2, ERCC1, ESR1, ESR2, EWSR1, F11, F12, F13A1, F2, F3, F5, FADS1, FADS2, FADS3, FAN1, FBL, FBN1, FCER1A, FCGR1A,
FGB, FGF1, FGFR1OP2, FGFR2, FGFR3, FGFR4, FHIT, FKBP5, FKBP8, FLT4, FMO3, FOXA2, FOXO3, FOXP3, FPGS, FPR2, FTO, G6PD, GAB2, GABRA2, GAK, GBA1, GCG, GCKR, GEMIN4,
GGH, GHRL, GIT1, GJA5, GJB2, GJB6, GNAI2, GNAS, GP1BA, GP6, GPR151, GPX1, GREM2, GSTM1, GSTO1, GSTO2, GUCA1B, GYPA, HBB, HBS1L, HDAC1, HDAC2, HDAC3, HDAC4, HFE,
HLA-A, HLA-DOA, HMGB1, HMHB1, HNF1A, HNF4A, HP, HRAS, HSD17B10, HSD17B4, HSPA1B, HSPA2, HSPA4, HSPB7, ICAM1, ICOS, IDH1, IDH2, IDUA, IFIH1, IFNG, IFNL3, IGF1, IGF1R, IGFBP1,
IKBKB, IL10, IL13, IL17RA, IL19, IL1A, IL1B, IL1R1, IL1RAP, IL23A, IL3, IL6, INS, IQCB1, IRAK1, IREB2, IRF1, IRGM, ITGA2, ITGAV, ITPA, JAK2, JMY, JUN, KAT2B,
KCNH2, KCNQ1, KCTD10, KDM1A, KDR, KLF4, KLF6, KLF7, KLK3, KPNA2, KRAS, LAG3, LEP, LEPR, LGALS7, LINGO1, LMNA, LTA, MAP3K1, MAP3K7, MAPK1, MAPK8IP1, MAPKAPK2, MAPT, MARK2,
MASP2, MC2R, MC3R, MET, MGP, MLH1, MMAB, MME, MMP1, MMP12, MMP2, MMP9, MSH2, MSH6, MTHFD1L, MTHFR, MTNR1A, MTTP, MUTYH, MVK, MYB, MYO9B, MZF1, NAMPT, NAT2,
NDOR1, NECTIN1, NEWENTRY, NF1, NF2, NFKB1, NFKBIA, NFKBIL1, NFYA, NFYB, NFYC, NME8, NOD2, NOS1AP, NOS2, NOS3, NOTCH4, NPC1, NPPA, NPR1, NPR2, NPR3, NR1I2, NR3C1, NR3C2,
NRF1, NRP1, NTNG1, NUCLEOLIN, OPN4, OPRD1, OPRK1, OPRM1, OTC, P2RX4, PARK16, PAX6, PDCD1LG2, PDE4D, PDE8B, PDLIM5, PDYN, PECAM1, PGR, PHLDB2, PIK3CA, PIK3CB, PIN1, PIP4K2A, PITX3,
PLAU, PLAUR, PLIN1, PLSCR4, PNPLA2, PNPLA3, POLG, POLK, POLL, PON1, POR, PPARA, PPARD, PPARG, PPARGC1A, PPP1CB, PPP1R16B, PRC1, PRDM9, PRKCH, PRKD1, PROC, PROCR, PROS1, PRPF31,
PSEN2, PSMA6, PSMB9, PTGES2, PTMA, PTPN13, PTPN22, PTPN6, PTPRCAP, PUM3, RARRES2, RBP4, RECQL4, REG1A, REL, RETN, RHOB, RNASEL, RNPC3, RNU4ATAC, RO60, RPGR, RPGRIP1L, S100A10, S100B,
SCN5A, SDHB, SDHC, SEC16B, SELE, SELENOS, SERPINA12, SERPINC1, SERPINE1, SFRP5, SGTA, SLC10A2, SLC12A2, SLC19A1, SLC6A2, SLC6A3, SLC6A4, SLCO1B1, SLCO2B1, SLK, SMN1, SMPD1, SNAI1, SNCA, SNCB,
SNRNP48, SOAT1, SOCS3, SORL1, SOST, SP110, SPG11, SQSTM1, SRD5A1, SSB, SSBP2, SSTR2, SSTR5, ST8SIA5, STAT4, STK11, SUV39H2, TAFAZZIN, TAP2, TBXAS1, TCF7L2, TCOF1, TERC, THAP1, THBD,
TLR3, TLR4, TLR9, TMEM67, TMSB4Y, TNF, TNFRSF14, TNFSF11, TNFSF13, TOMM70, TOP1, TOX3, TP53, TP73, TPH2, TPI1, TPM1, TRAF3, TRAF6, TRIM21, TRIM5, TRPC6, TRPV1, UGT2B15, UGT2B7,
UMOD, UPK3A, USH1G, VAMP7, VCAM1, VDAC2, VDR, VEGFA, VHL, VKORC1, VSX1, VWF, WDR36, WFDC1, WFS1, WHRN, WNT10A, WNT6, WRN, XPC, XRCC3, XRCC5, YBX1

Gene set: minor
